trim40
Homo sapiens, Harmonizome dataset GeneRIF Biological Term Annotations

tripartite motif containing 40. This gene encodes a member of the tripartite motif (TRIM) protein family. The encoded protein may play a role as a negative regulator against inflammation and carcinogenesis in the gastrointestinal tract. Alternatively spliced transcript variants that encode different protein isoforms have been described. [provided by RefSeq, Feb 2014] (NCBI Entrez Gene Database, 135644)

Set type: biological term
Association: gene-biological term associations from literature-supported statements describing functions of genes
Measurement: association by literature curation

Genes (3):
- IKBKG (inhibitor of nuclear factor kappa B kinase regulatory subunit gamma)
- NEDD8 (NEDD8 ubiquitin like modifier)
- TRIM40 (tripartite motif containing 40)
